Organism: Homo sapiens
Source: LncTarD

Negatively regulated targets (1):
- GCASPC (gall bladder cancer associated suppressor of pyruvate carboxylase lncRNA): Gallbladder cancer, sponge, cell proliferation(-); PMID 27450454

Regulator (lncRNA or gene): miR-17-3p
